# fatty acid metabolic process

Organism: Saccharomyces cerevisiae S288C
Source: Gene Ontology annotations
Aspect: biological process
Evidence codes: IBA biological aspect of ancestor; IDA direct assay; IEA electronic annotation; IMP mutant phenotype; ISS sequence or structural similarity

The chemical reactions and pathways involving fatty acids, aliphatic monocarboxylic acids liberated from naturally occurring fats and oils by hydrolysis.

Genes annotated directly (6):
- OAF1 (oleate-activated transcription factor OAF1): involved in, IDA PMID:12748191
- CRC1 (carnitine:acyl carnitine antiporter): involved in, IDA PMID:10545096
- HTD2 (hydroxyacyl-thioester dehydratase HTD2): involved in, ISS PMID:15387819
- PIP2 (oleate-activated transcription factor PIP2): involved in, IDA PMID:12748191
- MCT1: involved in, IMP PMID:9388293
- OAR1 (3-oxoacyl-): involved in, IMP PMID:9388293

Genes annotated directly: involved in, IBA (4):
- ACB1 (long-chain fatty acid transporter ACB1)
- ETR1 (enoyl-)
- SPS19 (2,4-dienoyl-CoA reductase (NADPH))
- PCS60 (Pcs60p)

Genes annotated directly: involved in, IEA (4):
- FAA2 (medium-chain fatty acid-CoA ligase FAA2)
- FAT1 (long-chain fatty acid transporter FAT1)
- POT1 (acetyl-CoA C-acyltransferase)
- POX1 (acyl-CoA oxidase)

Complexes and other annotated entities (1):
- PIP2-OAF1 transcription factor complex: involved in, IDA PMID:12748191

Further genes annotated to more specific terms (47):
- EHT1 (medium-chain fatty acid ethyl ester synthase/esterase)
- FAA1 (long-chain fatty acid-CoA ligase FAA1)
- ACP1 (acyl carrier protein)
- CIT3 (citrate (Si)-synthase CIT3)
- PHS1 (enoyl-CoA hydratase PHS1)
- HFA1 (acetyl-CoA carboxylase HFA1)
- FAA4 (long-chain fatty acid-CoA ligase FAA4)
- TES1 (palmitoyl-CoA hydrolase)
- PXP1 (putative indolepyruvate decarboxylase family protein)
- CEM1 (fatty acid synthase CEM1)
- EEB1 (medium-chain fatty acid ethyl ester synthase/esterase)
- PCL2 (cyclin PCL2)
- AIM45 (Aim45p)
- PHO85 (cyclin-dependent serine/threonine-protein kinase PHO85)
- FAA3 (long-chain fatty acid-CoA ligase FAA3)
- OLE1 (stearoyl-CoA 9-desaturase)
- IDP3 (isocitrate dehydrogenase (NADP(+)) IDP3)
- PAH1 (phosphatidate phosphatase PAH1)
- MGL2 (putative carboxylic ester hydrolase)
- IFA38 (ketoreductase)
- PXA2 (ATP-binding cassette long-chain fatty acid transporter PXA2)
- PCL1 (Pcl1p)
- PXA1 (ATP-binding cassette long-chain fatty acid transporter PXA1)
- PDH1 (putative 2-methylcitrate dehydratase)
- FAS2 (trifunctional fatty acid synthase subunit FAS2)
- ELO1 (fatty acid elongase ELO1)
- CIR1 (Cir1p)
- TSC13 (trans-2-enoyl-CoA reductase (NADPH) TSC13)
- HST3 (NAD-dependent histone deacetylase HST3)
- ECI1 (dodecenoyl-CoA isomerase)
- BIO1
- YHR140W (uncharacterized protein)
- TMA17 (Tma17p)
- FAS1 (tetrafunctional fatty acid synthase subunit FAS1)
- ELO2 (fatty acid elongase ELO2)
- ELO3 (fatty acid elongase ELO3)
- HST4 (NAD-dependent histone deacetylase HST4)
- LIP5 (lipoate synthase)
- YJR154W (uncharacterized protein)
- ACC1 (acetyl-CoA carboxylase ACC1)
- MPO1 (2-hydroxy-palmitic acid dioxygenase MPO1)
- MDH3 (malate dehydrogenase MDH3)
- ICL2 (methylisocitrate lyase ICL2)
- FOX2 (bifunctional hydroxyacyl-CoA dehydrogenase/enoyl-CoA hydratase FOX2)
- ANT1 (Ant1p)
- SCS7 (fatty acid alpha-hydroxylase)
- DCI1 (putative dodecenoyl-CoA isomerase DCI1)

Identifier: GO:0006631
Synonyms: fatty acid metabolism
Parent terms: is a lipid metabolic process; is a monocarboxylic acid metabolic process
Child terms with annotated genes: very long-chain fatty acid metabolic process (12); long-chain fatty acid metabolic process (15); fatty acid biosynthetic process (24); fatty acid catabolic process (27); lipoate metabolic process (2); fatty acid oxidation (22); unsaturated fatty acid metabolic process (2); short-chain fatty acid metabolic process (5); medium-chain fatty acid metabolic process (3)
